# GRAMD3

Organism: Homo sapiens
Source: Enrichr library BioPlex 2017
Set type: proteins that physically interact with the named protein or belong to its complex
Resource: http://bioplex.hms.harvard.edu/

Genes (14):
GOLM2, TXNDC15, TXLNG, GRAMD1A, DDRGK1, GOLM1, GRAMD1C, EFCAB14, BNIP1, EXD2, HOMER1, GRAMD1B, MARCHF5, TXLNA
